Disease: GSD IV, Neuromuscular Form, Fatal Perinatal
Species: Rattus norvegicus
Database: Rat Genome Database disease ontology annotations
Identifier: DOID:9006655
Parent terms: is a glycogen storage disease IV; is a neuromuscular disease
Evidence codes: ISO sequence orthology

Genes annotated directly (1):
- Gbe1 (1,4-alpha-glucan branching enzyme 1): ISO PMID:30303820
